# regulation of cell-cell adhesion mediated by integrin

Organism: Homo sapiens
Source: Gene Ontology annotations
Aspect: biological process
Evidence codes: IBA biological aspect of ancestor; IDA direct assay; IEA electronic annotation

Any process that modulates the frequency, rate, or extent of cell-cell adhesion mediated by integrin.

Genes annotated directly (3):
- ADA (adenosine deaminase): involved in, IDA PMID:11772392
- FERMT3 (FERM domain containing kindlin 3): involved in, IDA PMID:19234463; IBA; IEA
- DPP4 (dipeptidyl peptidase 4): involved in, IDA PMID:11772392

Further genes annotated to more specific terms (9):
WNK1 CCL5 PTK2 PIEZO1 CXCL13 SKAP1 SWAP70 CD3E PODXL

Identifier: GO:0033632
Synonyms: regulation of cell-cell adhesion mediated by integrin complex
Parent terms: is a regulation of cell-cell adhesion; is a regulation of cell adhesion mediated by integrin
Regulates: regulates cell-cell adhesion mediated by integrin
Child terms with annotated genes: negative regulation of cell-cell adhesion mediated by integrin (2); positive regulation of cell-cell adhesion mediated by integrin (7)
